RP5-837J1.2
Homo sapiens, miEAA, NPInter mature

microRNAs (10):
hsa-miR-138-2-3p, hsa-miR-154-3p, hsa-miR-185-3p, hsa-miR-296-3p, hsa-miR-29a-5p, hsa-miR-29b-2-5p, hsa-miR-338-3p, hsa-miR-369-3p, hsa-miR-4306, hsa-miR-4644
